Gene set: PMC7862225 F2
Species: Homo sapiens
Database: Enrichr library PFOCR Pathways 2023
Study: PMC7862225
Set type: genes read from a pathway figure of a published paper
Resource: https://pfocr.wikipathways.org/

Genes (9):
IGF1, ULK1, LSR, HSF1, TFEB, XBP1, EIF2A, EEF2, WASHC3
